Organism: Mus musculus
Source: MSigDB 2026.2.Mm, GO biological process

Members (18):
B3galt1, B3galt2, B4galt3, Fa2h, Gal3st1, Galc, Gba1, Gba2, Gla, Gltp, Lct, Prkcd, Psap, Sgms1, St6galnac3, St6galnac6, Ugcg, Ugt8a

Gene list: GOBP_GLYCOSYLCERAMIDE_METABOLIC_PROCESS
glycosylceramide metabolic process
Exact source: GO:0006677
